Disease: tick infestation
Species: Rattus norvegicus
Database: Rat Genome Database disease ontology annotations
Description: A parasitic ectoparasitic infectious disease that involves parasitic infestation of blood feeding ticks of the families Ixodidae and Argasidae on animals and humans. Ticks are vectors of a number diseases, including Lyme disease, Q fever, Colorado tick fever, tularemia, tick-borne relapsing fever, babesiosis, ehrlichiosis and tick-borne meningoencephalitis, as well as anaplasmosis in cattle and canine jaundice.
Identifier: DOID:4109
Synonyms: tick infestations
Parent terms: is a parasitic ectoparasitic infectious disease
Evidence codes: ISO sequence orthology

Genes annotated directly (1):
- Il1a (interleukin 1 alpha): ISO PMID:7835923
